Organism: Canis lupus familiaris
Source: Gene Ontology annotations
Aspect: biological process
Evidence codes: IEA electronic annotation

Genes annotated directly (1):
- RIPK1 (receptor interacting serine/threonine kinase 1): involved in, IEA

GO term: ripoptosome assembly
The aggregation, arrangement and bonding together of a set of components to form a ripoptosome, a protein complex whose formation can induce an extrinsic apoptotic signaling pathway or a necroptotic signaling pathway. The composition of this protein complex may depend on several factors including nature of the signal, cell type and more.
Identifier: GO:0097343
Parent terms: is a protein-containing complex assembly
Child terms with annotated genes: ripoptosome assembly involved in necroptotic process (1)
